Organism: Caenorhabditis elegans
Source: WormEnrichr library GO Molecular Function GeneRIF
Set type: genes linked to the term through PubMed papers that mention both

Genes (30):
- ida-1 (Receptor-type tyrosine-protein phosphatase-like ida-1)
- mbk-1 (Dual specificity tyrosine-phosphorylation-regulated kinase mbk-1)
- abl-1 (F-actin binding domain-containing protein;Tyrosine-protein kinase;Tyrosine-protein kinase abl-1)
- daf-2 (Insulin-like receptor subunit beta;Protein kinase domain-containing protein;receptor protein-tyrosine kinase)
- sur-2 (Mediator of RNA polymerase II transcription subunit 23)
- sem-5 (Sex muscle abnormal protein 5)
- mtm-3 (Phosphatidylinositol-3,5-bisphosphate 3-phosphatase MTMR3)
- cdk-8 (Cyclin-dependent kinase 8)
- lin-1 (ETS domain-containing protein)
- cdc-42 (Cell division control protein 42 homolog)
- sar-1 (Small COPII coat GTPase SAR1)
- par-3 (PDZ domain-containing protein;Partitioning defective protein 3)
- pmk-3 (Mitogen-activated protein kinase pmk-3;mitogen-activated protein kinase)
- vav-1 (Protein vav;Protein vav-1)
- vab-1 (Ephrin receptor 1)
- ptp-3 (Tyrosine-protein phosphatase Lar-like;protein-tyrosine-phosphatase)
- pat-3 (Integrin beta pat-3)
- lin-12 (lin-12/Notch intracellular domain)
- frk-1 (Fer-related kinase 1)
- acn-1 (Inactive angiotensin-converting enzyme-related protein)
- mom-5 (Protein mom-5)
- hsf-1 (Heat shock transcription factor hsf-1)
- cpr-4 (Cathepsin B-like cysteine proteinase 4)
- dep-1 (Receptor-type tyrosine-protein phosphatase dep-1)
- par-6 (Partitioning defective protein 6)
- daf-16 (Forkhead box protein O)
- nhr-6 (Nuclear hormone receptor family member nhr-6)
- sqrd-1 (FAD/NAD(P)-binding domain-containing protein;Pyr_redox_2 domain-containing protein;Sulfide:quinone oxidoreductase, mitochondrial)
- cam-1 (Tyrosine-protein kinase receptor cam-1)
- hsp-60 (Chaperonin homolog Hsp-60, mitochondrial;Heat shock protein 60)

Set: protein tyrosine kinase activity (GO:0004713)
